# abnormal thyroid-stimulating hormone level

Organism: Mus musculus (genes given as human orthologs)
Source: Harmonizome dataset MPO Gene-Phenotype Associations
Set type: phenotype
Association: gene-phenotype associations from phenotyping studies of knockout mice
Measurement: association by various assays depending on phenotype

anomalous concentration of the hormone that stimulates the growth and function of the thyroid gland (Mammalian Phenotype Ontology, MP_0003971)

Genes (25):
- PROP1 (PROP paired-like homeobox 1)
- DUOX2 (dual oxidase 2)
- NKX2-1 (NK2 homeobox 1)
- CGA (glycoprotein hormones, alpha polypeptide)
- DIO3 (iodothyronine deiodinase 3)
- LHX3 (LIM homeobox 3)
- VGF (VGF nerve growth factor inducible)
- INSM1 (INSM transcriptional repressor 1)
- DIO2 (iodothyronine deiodinase 2)
- SOX3 (SRY-box transcription factor 3)
- MED1 (mediator complex subunit 1)
- NCOA1 (nuclear receptor coactivator 1)
- THRB (thyroid hormone receptor beta)
- LHX4 (LIM homeobox 4)
- RUNX2 (RUNX family transcription factor 2)
- TPO (thyroid peroxidase)
- HOXA5 (homeobox A5)
- TRH (thyrotropin releasing hormone)
- TG (thyroglobulin)
- SLC16A2 (solute carrier family 16 member 2)
- PAX8 (paired box 8)
- TSHR (thyroid stimulating hormone receptor)
- THRA (thyroid hormone receptor alpha)
- FOXE1 (forkhead box E1)
- SOX2 (SRY-box transcription factor 2)

Link: http://www.informatics.jax.org/searches/Phat.cgi?id=MP:0003971
